Organism: Sus scrofa
Source: Gene Ontology annotations
Aspect: biological process
Evidence codes: IEA electronic annotation

Genes annotated directly (2):
- DVL2 (dishevelled segment polarity protein 2): involved in, IEA
- DLL4 (delta like canonical Notch ligand 4): involved in, IEA

Further genes annotated to more specific terms (33):
CRB2, DLL1, FOXB1, FOXC1, FOXC2, HES5, IRX1, IRX2, IRX3, MESP1, MESP2, MTF2, NEUROG1, NKX3-1, NRP1, NRP2, OSR1, PLD6, PLXNA2, PPP2R3A, SEMA3C, SEMA3F, TAF10, TBX18, TDRD1,
TDRD5, TDRD6, TDRD7, TDRKH, TIFAB, TIGD5, WNT5A, WT1

GO term: segmentation
The regionalization process that divides an organism or part of an organism into a series of semi-repetitive parts, or segments, often arranged along a longitudinal axis.
Identifier: GO:0035282
Parent terms: is a regionalization
Child terms with annotated genes: somitogenesis (13); blastoderm segmentation (13); segment specification (7); trunk segmentation (3)
